# regulation of cell morphogenesis

Organism: Canis lupus familiaris
Source: Gene Ontology annotations
Aspect: biological process
Evidence codes: IEA electronic annotation

Any process that modulates the frequency, rate or extent of cell morphogenesis. Cell morphogenesis is the developmental process in which the shape of a cell is generated and organized.

Genes annotated directly: involved in, IEA (7):
- CLDN3 (claudin 3)
- CNTN2 (contactin 2)
- CSF1R (colony stimulating factor 1 receptor)
- FERMT2 (FERM domain containing kindlin 2)
- FMNL1 (formin like 1)
- FMNL2 (formin like 2)
- FMNL3 (formin like 3)

Further genes annotated to more specific terms (96):
ANKRD27, ANXA1, ARAP1, ARHGAP18, BRWD1, BRWD3, CAPRIN1, CAPRIN2, CCL13, CCL3, CD44, CDC42EP1, CDC42EP2, CDC42EP3, CDC42EP4, CDC42EP5, CDKL3, CORO1C, CPNE9, CUL7, CUX2, DAPK3, DBNL, DLG1, DMTN,
DNMBP, ERMN, EZR, FAM171A1, FBXW8, FES, FGD1, FGR, FZD4, GNG2, HCK, HEXB, ITSN2, KIT, LPAR1, MAP3K13, MYH10, MYH14, MYO10, MYO9A, NEDD4L, NF2, NHERF1, NTNG2, OBSL1,
OSTN, P2RY1, PALM, PALM2AKAP2, PALM3, PALMD, PARVA, PARVB, PARVG, PDPN, PEAK3, PHIP, PLAA, PLXNB1, PLXNB2, PLXNB3, PLXNC1, PLXND1, POPDC1, PRKDC, PRKN, PTK2B, RAC1, RAC2, RAC3,
RASAL1, RDX, RHOBTB1, RHOG, RHOG2, RIMS1, RREB1, SEMA3E, SEMA4A, SMURF1, SS18L1, SYNE3, SYT2, SYT3, SYT4, TAOK2, TBCCD1, UNC13A, VEGFA, VIL1, WNT5A

Identifier: GO:0022604
Parent terms: is a regulation of anatomical structure morphogenesis
Regulates: regulates cell morphogenesis
Child terms with annotated genes: regulation of cell shape (66); positive regulation of cell morphogenesis (11); regulation of neuron projection arborization (5); regulation of dendrite extension (13); regulation of platelet formation (1); regulation of lamellipodium morphogenesis (6)
